Organism: Homo sapiens
Source: GenCC gene-disease validity submissions

Genes (3):
- CCM2 (CCM2 scaffold protein): supportive (autosomal dominant, Orphanet) PMID:20301470
- KRIT1 (KRIT1 ankyrin repeat containing): supportive (autosomal dominant, Orphanet) PMID:20301470
- PDCD10 (programmed cell death 10): supportive (autosomal dominant, Orphanet) PMID:20301470

Disease: famililal cerebral cavernous malformations
Identifier: MONDO:0031037
